ribosomal large subunit biogenesis (GO:0042273)
Saccharomyces cerevisiae, YeastEnrichr library GO Biological Process 2018

Set type: genes annotated to a Gene Ontology biological process

Genes (66):
PLM2 RPL26B MAK21 TIF6 NOP4 SPB4 YAE1 RPL6A EBP2 RPL26A SDA1 TIF4631 RPL14A RSA1 RPL1B NOP7 RPL33A RPL33B NIP7 UTP30 LTO1 NOP16 HAS1 NOP15 RPL6B
RPL5 LOC1 ALB1 REX4 SSF1 RRP8 NOG1 NHP2 BRX1 NSA2 RPP0 LSG1 RIX7 ERB1 MRPL19 RSA3 RPL12A MRPL7 RPL1A CIC1 RSA4 RPL24A RPL14B TOS4 RPL3
JJJ1 RPL10 SQT1 JIP5 NSA1 RLP24 RPL24B SSF2 REH1 PRP43 HPM1 SNF6 NOP2 RPL25 DRS1 RIX1
